Nelfe (negative elongation factor complex member E, Rdbp) (part 3 of 3)
Mus musculus, TFLink, small- and large-scale evidence

Targets, continued:
Ahcyl1, Ube3b, Csnk2b, Ccdc82, Ate1, Siglec5, Raph1, Nudt9, Lrch3, Fcgr1, Mical2, Ndufs8, Lrp8, Psmc6, Meis3, Tmem70, Sgcb, Acvr2a, Rab39a, Rbx1, Epm2a, Calhm6, Rbm39, Pcyt2, Rasa4,
Tsc22d4, 4930550C14Rik, Slc37a2, Phf1, Gem, Shld2, Rpl23a, Arhgap26, Golga4, Ccin, Mtch1, Slc66a3, Tnfsf13b, Mok, Ark2n, Phf8, Stk25, Map3k7, Ube2f, Poli, Ccr5, Ak2, Tial1, Pwwp2b, Trim12a,
Immp1l, Il15, Mrps23, Cep350, Otud1, Asb13, Smad5, Vps45, Phyh, Ccdc126, Scyl1, 6030452D12Rik, Lrrk1, Spata33, Smim19, Ift70b, Get1, Fam149b, Rtf1, Tapt1, Psmc3, Ptcd3, Eif2ak2, Lbhd1, Ubox5,
Cstf3, Kiz, Rpl7a, Hemk2, Safb2, Snrnp40, Polr3b, Cmip, Atp13a1, Gpatch3, 2010315B03Rik, A4galt, Zfp512, Serinc1, Fgl2, Asb1, Riok2, Rasal2, Sgo1, Creld1, Pip4k2b, Adck2, Psme3ip1, Zbtb26, Tnip1,
Myh9, Rps16, Xrcc4, Gm21738, Elp6, Lyl1, Lrp10, Tgoln1, Ndufv2, Cactin, Gpbp1l1, Atp5mk, Fosl2, Rai1, Pbx4, Map4k1, Chmp3, Zbp1, Pola1, Trmt61a, Tmem267, Ppp2r3d, Phf13, Dr1, Cfap298,
Mthfd1l, Oasl2, Dzank1, Edem3, Paxbp1, Ik, Brdt, Epb41l2, Snx29, Rbm15, Bccip, Bud23, Slc67a2, Mphosph9, Ctdsp1, Atp13a2, Abl1, Dnah1, Rell2, Rb1cc1, Fyttd1, Atg3, Lrrc1, Dock11, Ccdc71l,
Osbpl5, Mrpl47, Orc6, Cmtm7, Rps6ka1, Pex14, Hook3, Cfap20, Tnfrsf26, Trabd, Ercc8, Rmnd5a, Kctd18, Caskin2, Ifnar2, P2ry12, Polr2c, Pik3r1, Klhdc1, Pdcd1, Hcls1, Agmo, Srsf11, Zfp367, Vdac3,
Unc13a, Creb1, Flad1, Nxf1, Tmem234, Capzb, Tmem259, Zfp93, Cat, Zfp41, Rabl2, Fam234b, Tor2a, Cdpf1, Pigh, Cd36, 2610021A01Rik, Pnisr, Mettl4, Armc6, Trappc2l, Fbxo7, Map1lc3b, Card9, Calml3,
Bub1, Ago4, Rgl2, Clk3, Nol6, Prrc2a, Cep44, Tmem273, Btbd9, Slc7a6, Six1, Cct8, Mmgt2, Eif1a, Cabyr, Wdr82, Pdf, Sin3a, Gpt2, Tmem268, B3glct, Plgrkt, Adam11, Usp28, Elac1,
Tfeb, Pdgfb, Cyria, Mrpl45, Zfp68, Snapc1, Gtf3c6, Ndc80, Stard7, Nae1, Arid5a, Pcsk7, Pax5, Atpsckmt, Rab27a, Aida, Cdkl4, Rttn, Magt1, Pld3, Lrp1, Paip2, Gnai3, Tent5c, Eef1g,
Pus1, Sf3a1, Rab11fip2, Mipol1, Cldnd1, Armc9, Cdc27, Csnk2a2, Sirt6, Hectd4, Thtpa, Alox5ap, Cox17, Trappc14, Cstad, Mul1, Cdk18, Nin, Vps29, Uqcc1, Arhgef11, Gak, Slc39a4, Shld1, Harbi1,
Usp40, Slc25a12, Gltp, Rtcb, Cherp, Serpini1, Ascc3, Erap1, Nr2c2, Dpy30, Traf3, Cast, Orai1, Zcchc17, Socs6, Yif1b, Mfap3, Rap2a, Eif6, Rab40c, Supt3, Rgs18, Myh10, Slc35e1, Ccdc57,
Zfp874a, H2ac7, Slc66a1, Zfp850, Cox7c, H2ac11, Smg8, Nudt6, Pja2, Relb, Uba1, Diaph3, Elovl5, Rpl15, Unc45a, Coq2, Parp6, Kif13b, Ube2l3, Tab1, Cep104, Kyat1, Tdrd7, Spindoc, Pdk3,
Slc52a3, Il16, Ska2, Ggn, Ehd3, Rpl21, Nkiras2, Arih2, Tefm, Ogt, Rpn2, Srek1ip1, Gng2, Pole2, Ints11, Sec63, Cdk17, Ier3, Flt3l, Fam53c, Marcksl1, Slc22a4, Gtf2h3, Kdm4a, Haus2,
Trappc10, Mdh1b, Zfp617, Rpl17, Actn3, Dpy19l4, Cpne2, Rasd1, Tcf12, Iqcb1, Prr3, Commd4, Plk2, Stau1, Nup210, Tmem185b, Zranb1, Rps27, P4hb, Irf9, Mrm1, Pacs2, Arl16, Ptprs, Tbc1d25,
Tle6, Gemin7, Brd9, Exosc5, Gm11042, Sox4, Dnai4, Pum3, Qpctl, Ccno, Gmppb, Ilkap, Cnot12, Hdhd2, Pfas, Fbxo10, Zfp219, Zc3h12a, Cant1, Tspyl2, Glcci1, Trim41, Unc119, Ngly1, Gstm4,
Rab5c, Mvd, Aatk, Sqor, Isoc1, Cfap46, Adprh, Foxj3, Uri1, Ndufa6, Poldip3, Xrcc2, Htatsf1, Ap1s3, Pogz, Chmp5, Det1, Slfn5, Tsnaxip1, Itgax, Dusp5, Mrpl1, Atg16l1, Gstz1, Ccl3,
Hist1h2ap, Mrpl49, Nrp2, Eif3c, Pitpnm1, Tbk1, 9930022D16Rik, Flvcr1, Dst, Clec4a2, Zfp13, Brf2, Nsd3, Dbr1, Gtf2i, Msr1, Cth, Wfdc3, Ppp1r36dn, Cbll1, Saraf, Cdkn1b, Sh2b1, 2310022A10Rik, Mrpl57,
Pakap, Atl3, Mettl16, Haus6, Kntc1, Eef1akmt3, Mta1, Nudt14, Pak1ip1, Lox, Dclre1b, Pou4f1, Pcyox1, Serp1, Ccdc159, Lpcat1, Gnai2, Zfp386, Ppm1d, Atg7, Pik3cb, Serpina3f, Pfn1, Slc11a2, Cdkl3,
Adam10, Snrpe, Dusp2, Stpg1, Rras, Pkm, Vps26b, Sla, Rusc2, Prr14, Mcm4, Rnf17, Megf9, Pus7, Srsf1, Cenpp, Trmt13, Ccdc40, Jak1, Iqce, Ankrd54, B3galt5, Zdhhc16, Cops5, Pip5kl1,
Dip2a, Hgs, Zfp944, Emc7, Zfp91, Dennd4b, Zfp239, Spty2d1, Tnfrsf9, Lmbrd2, Plin3, Nsmce2, Map2k5, Il10ra, Fhad1, Rpl27, Prpf4b, Mrpl22, Vwa8, Soat1, Wdr47, Hspb6, Prim1, Cpap, Gm29394,
Surf6, Prkce, Spata6l, Zfp507, H3-3a, Kcnab3, Hsp90b1, Ccm2, Rhot2, Bnip2, Ly6i, Rpl35a, Klc1, Tpp2, Smurf1, Zfp516, Gcsh, Pnkd, Gm10719, Tdrd9, Pak6, Anpep, Grm8, Zfp738, Atp11c,
Tomm70a, Tesmin, Rfx1, Bod1l, Ticrr, Poc1b, Dnajc2, Ube2w, Oard1, Adck5, Bbc3, Metap1d, Ndufb9, Pcgf6, Zfp667, Ei24, Aip, Fnip1, Gimap6, Cdkn1c, Kctd13, Lats2, Pole4, Prn, Atp1b3,
Wipi1, Acad12, Cdc50a, Cbfa2t3, Mks1, Anapc16, Ptcd1, Maip1, Lrpap1, Chtf8, Rpusd3, Glt8d1, Nlrp1b, Mtf1, Scyl3, Kcmf1, Fuz, Pak4, Zfp653, Clcf1, Tmem185a, Atf2, Ino80c, Adgre4, Pagr1b,
Ubald1, Kbtbd2, Gna13, Rpusd4, Gpn2, Pdhb, Zfp952, Rps17, Nup35, Scd1, Cab39, Abhd18, Elovl3, Cilk1, Lman1, Zfp703, Dnajc14, Lrrfip2, Bmyc, Tsen2, Nob1, Rrn3, Scarb1, Adipor1, Ddx1,
Washc4, Xntrpc, Ggct, Pafah1b2, Rrp1, C8g, Hacl1, Cep57, Panx1, Pctp, Arrdc4, Zfp946, Pnn, Emilin1, Dlx4, Pml, Smap2, Ier5l, L3mbtl2, Fbxo28, Rpl9, C1galt1c1, Mcm10, Tnfaip6, Pgam1,
Alkbh7, Zfp414, Ccdc180, Tdrkh, Zbtb14, Thg1l, Mtarc2, Ubqln1, Med17, Gpsm1, Gm20518, Lrig2, Tns3, Ech1, Nfatc3, Tmem127, Rbpjl, Rab5a, Mtnap1, Lrrc45, Rrp36, Tmtc2, Uqcrc1, Vcan, Magi3,
Arpc3, Pmpca, Plagl2, Gsto2, Ddhd1, Dnajc5, Slc7a8, Dnali1, Herc6, Mpst, D930048N14Rik, Lyn, Septin8, Gabpb1, Gm28044, Isoc2a, Bcl3, Kif1b, Uxs1, Ndc1, Tent5d, Dcbld1, Eno1, Ccl7, Ginm1,
Ddx52, Rassf2, Gpr18, Fastkd1, Kdelr1, Stn1, Ddx42, Rad17, Zfp467, Zbtb22, Thrap3, Nop10, Krtcap2, Bloc1s6, Tle5, Tut1, Tmem80, Trim12c, Tsg101, Ube2v1, Cfap58, Lypla1, C730034F03Rik, Arrb1, Tceanc2,
Gatad2b, Foxred2, Ep400, Dnajc30, Pnrc2, Fgd3, Slx9, Eif1ad, Pigz, Faap100, Ddx10, Mis18bp1, Fhip2b, Prkcb, Cux1, Kdm3a, A930003A15Rik, Brpf1, Tbc1d24, App, Mrpl17, Lyst, Atg10, Rexo1, Noxo1,
Fastkd5, Mrpl18, Ifitm7, Trrap, Zbtb32, Copz1, Cul7, Pdss1, Fbxl21, Rsu1, Tert, Adam15, Nln, Ccdc63, Mfn2, Snap23, Zfp882, Cdkn2b, Npr1, Usp48, Rpl4, Rapgef2, Setd1a, Pdcd6ip, Mzt2,
Rps27l, Tradd, Arhgdia, Ofd1, Mtmr14, Cks2, N4bp2l1, Abca8a, Bap1, Zc3h10, Med6, Ift80, Zbtb33, Ncbp3, Csf1r, Inka1, Mrpl28, Kifc3, Zfp324, Grpel1, Prkar1b, Mif4gd, Ankrd40, Pkd1l3, Xtbd1,
Usp47, Cenpk, Ifi207, Acy3, Mapk1, Zyg11b, Pex19, Errfi1, Alg9, Iqgap3, Bahcc1, Mfsd2a, Copa, Eid1, Pkig, Zranb3, Saa3, Ccny, Usp35, Lmtk3, Sh3bp5, Oxsm, Dnaaf4, Mthfd2, Bcl2l13,
Plxna1, Arpc1a, Pcnt, Prex1, Alg3, Rab43, Bcr, Hnrnph1, Cln6, Rps28, Mrps25, Ecm1, Pgrmc1, Rita1, Limk1, 9430015G10Rik, Cerkl, Fam3a, Tlk1, Irf5, Haus5, Sccpdh, Ankrd10, Tasor, Stk11ip,
Nop14, Togaram2, Slc25a14, Plaa, Angel2, 2200002J24Rik, Med8, Fgfr1op2, Sh3bp1, Renbp, Ankrd44, Sf3b6, Ift140, Ascc2, Slc2a9, Ccrl2, Atxn1l, Cdc40, Prmt6, Nat2, Apobec1, Igfbp2, Mosmo, Supv3l1, Slmap,
Ankrd46, Cdh22, Inhca, Fcf1, Erc1, Ptger4, Fry, Zscan20, Lpin2, Ncoa5, Tex2, Ndufa5, Spata2, Mon2, Or10aa1, Gabarapl2, Lcor, F11r, Wdr75, Cbx7, Katnip, Tiam1, Coq7, Pbk, Tomm7,
Atg5, Pkn2, Bag2, Stard8, Cars1, Gpd1l, Bpgm, Syne3, H2-Q4, Fam234a, Hook1, Wdr76, Ddb1, Tars3, Tspan17, Gmcl1, Prpsap2, Grb2, Ttyh2, Pcbp4, Rrm1, Agl, Tspoap1, Polr3c, Prpf4,
Dennd4c, Slc43a1, Snu13, Tbc1d10b, Rpl36a, Hmgn5, Etnk1, Cd28, Cmtm6, Rilpl2, Vcf1, Zfat, Nsa2, Ubl4a, Ppp1r14a, Nmt1, Gabpb2, Coq5, Epb41l1, Smcr8, Trim14, Bola2, Septin6, Tmem87a, Sestd1,
Cnot6, Parg, Pomt2, Bsg, Dync1li1, Shq1, Alg2, Rnf123, Mien1, Atg13, Zfp687, Pms1, Disp1, Gbe1, Ttll11, Katna1, Il6st, Tor3a, Sdc4, Spsb1, Rom1, Tmem191, Trib3, Lrrc57, Urb2,
Rpl26, Osbpl2, Blcap, Dynll1, Paip1, Deaf1, Slc22a15, Mvb12a, Mzt1, Zfp984, Prkag2, Tpk1, Srfbp1, Mief1, Itpa, Ccdc69, Tsfm, Sqle, Atrx, Phldb1, Prkcz, Nfat5, Mrpl34, Nup54, Ash2l,
Gas2l1, Zfp521, C1qbp, Cnpy3, Mapre1, Tnfaip1, Ppil4, Pofut1, Tmod3, Nsun3, H2-Ab1, Zfp26, Uqcrh, Map7d1, Tom1l1, Soat2, Ube2j2, Tbc1d14, Gdpd1, Oxsr1, Mx2, Arl5a, Lrrc42, Prmt2, Tas1r1,
Zc3h14, Zfp583, Ctdp1, Ptp4a2, Zfp786, Trib2, Pygb, Sec14l1, Klhl25, Eml2, Brca1, Ets2, Sirt1, Laptm4a, Frs2, Zfp449, Rbm33, Pusl1, Pigk, Plec, Pclaf, Ehd1, Ada, Uchl3, Fbxo42,
Mgarp, Esd, Spast, G3bp1, Kcnn1, Fkbp5, Mutyh, Gprasp1, Stk38l, Prkrip1, Snx6, Ankrd13c, Lemd2, Mettl26, Med1, C1qtnf12, Tmem237, Dnajc9, Ndufaf4, Serac1, Phkb, Vma22, Mboat1, Snx27, Ksr2,
Nsun6, Bcat2, Ucp2, Tbcc, Ptpn11, Msrb2, Lin52, Spef2, Fgf11, Tnpo1, Vps18, Krt222, Ube2v2, Cbx5, Scrn3, Fyn, Utp15, Flot2, Ciao1, Derl1, Setx, Nr1h3, Ipmk, Clk4, Mfsd1,
Tmem167, Gm9958, BC049762, Smim13, Ipo9, Raf1, Rnaset2a, Ppp3cc, Sugp2, Stx7, Cenpv, Cetn4, Usp38, Plekha8, Hnrnph2, Knstrn, Trmu, Atp5po, Hnrnpk, Cmpk1, Dnah2, Pmaip1, Sdhaf3, Pld1, Cox18,
Hexim1, Slc25a17, Gsk3a, Gcdh, Rrbp1, Gm10644, Pip4k2a, Klf4, Rcbtb2, Sh3bgrl3, Rrp15, Gm5113, Glb1, Kcnn4, Med15, Gch1, Txnl1, Ccdc117, Nudcd3, Fgfbp3, Fam13b, Pou2f1, Lyset, F8, Afmid,
Cfl2, Tap2, Lrrc47, Igf1, Zmat2, Rccd1, Ap5b1, Rpp38, Ppp1r12c, Dusp12, Hddc3, Tlr6, Apobr, Slc27a1, Dlst, Dpp8, Sft2d1, Slc44a1, Eps15, Agbl5, Septin7, Acad10, Ss18l1, Tmem59, Actl6a,
Tufm, Hars1, Ccdc61, Mon1b, Gtf2a2, Parp10, Nyap1, Tcaim, Gm20521, Map3k6, Phldb3, Zswim7, Dennd6b, Cd300a, Agtrap, Taf3, Csf2rb, Cpne3, Fbxl8, Arpc1b, Snx10, Ing3, Pomk, Crem, Slamf8,
Yju2b, Ccdc127, Pomgnt2, Pon2, Bod1, Gm7008, Akr1e1, Ak6, Rab23, Senp6, Tpm4, Pvalb, Spag7, Ndufa1, Echdc3, Acvr2b, Ckb, Irak1bp1, Ly6e, Pigp, Trappc13, Rc3h2, Invs, Pex5, Adgrg6,
Zc3h11a, Lilrb4b, Eif4a2, Dcaf13, Commd9, Flcn, Mxd3, Ywhag, Rabac1, Sp6, Slc25a28, Adam8, Yy2, Ms4a4c, Prss16, Dpp7, Cog8, Atp5mc1, Rnf216, Trafd1, Sdhd, Fxyd5, Chchd7, Cxcl2, Synrg,
Ecd, Pdia6, Nolc1, Cpeb3, Kif23, Ift38, Nnt, Rdh10, Lsm6, Nxn, Btk, Resf1, Exoc3, Tmem147, Mrps9, Rabep1, Gid8, Mmaa, Ccz1, Vapb, Plekha1, Cyp20a1, Pwwp3a, Rnf130, Vbp1,
BC051142, Wdpcp, Thumpd2, Dusp3, Gramd1a, Med11, Galnt9, Tars2, Ppp1r9a, Birc5, Cc2d1a, Zmat3, Fmn1, Apobec3, Phf7, Rabgef1, Nup107, Tpd52, Sgta, H2ac20, Map1s, Gm9758, Luc7l3, Mtnd4l, Ctu2,
Sucla2, Hivep3, Cbs, Npy, Epb41l4b, Cdnf, Psmd9, Enkd1, Nipsnap3b, Srp9, Mgst3, Pfdn6, Abtb3, Ndrg1, Rnf6, Arap3, Rasa3, Snta1, Brd4, Cdkl5, Adm, Taf13, Hnrnpul1, Elmod3, Yars1,
Drg2, Ak9, Poglut1, Slc25a35, Usp8, Trim30b, Mbip, Git1, Fem1b, Iqck, Arrdc3, Wbp1, Decr1, Sfi1, Ppm1h, Heatr5a, Fktn, Gm20695, Tasl2, Adamts20, B3galnt2, Tuba4a, Mbd5, Siglec1, Mrpl50,
Paqr8, Nfkb1, Top1, Gpr146, Ldlrap1, Hdac7, Appl2, Prepl, Eny2, Rcor2, Ubp1, Prkcg, Rcan3, Odf2, Capn5, Mx1, Il2rb, Aurkaip1, Pmpcb, Rras2, Acot11, Fam162a, Nme7, Crip2, Ddx11,
Cd24a, Wdr45, Ptpn22, Ddx17, Nfkbid, Nicn1, Snd1, Dusp18, Zfp622, Rps11, Nup214, Gfus, Eml4, Ift81, Sec61a2, Zfp513, Tgfbi, Ppip5k1, Sfxn1, Prickle3, Fpgt, Prcp, Lyrm4, Tpr, Mdh1,
Dym, Mcm6, Inf2, Crls1, Otos, Megf8, Clec16a, Slc7a4, Cep78, Slc25a21, Shc1, Stx17, Mfap1b, Gpr19, Sh2d1b1, Dok4, Mynn, Wac, Ncbp2as2, Ino80e, Rab22a, Oat, Rps10, Atf7ip, Bcl7a,
Il12a, Pias1, Timeless, Mrpl16, Casp3, Ccl5, Apmap, Rnmt, Gbf1, Zbtb25, Nrde2, Pef1, Avil, Arl2, Gbp2, Cyrib, Ang, 2310009B15Rik, Pds5a, Ube3c, Vamp3, Zfp809, Pigyl, Vps54, Cd52,
Braf, Slc12a6, Plekhg5, Wdr89, Ift22, Slc7a5, Rnf227, Fance, Kif19a, Cyp39a1, Man1b1, Vps37a, Ppp1r3f, Cops9, Myg1, Wrn, Slamf9, Mapk8, Cox5b, Dicer1, Zfp715, Nploc4, Stkld1, Bbs10, Yeats4,
Lrrc40, Prpf38a, Ggnbp2, Rnaseh2a, Npepl1, Ankib1, Spib, Smc4, Fam50a, Get4, Zfp54, Ralbp1, Sertad1, Fbxo31, Mef2d, H2ac4, Elk4, Rnf19a, Smarcd2, Slc39a1, Ip6k1, Zc2hc1a, Acp2, Retsat, Lrrc58,
Smyd3, Aacs, Ifit1bl2, Lca5l, Mea1, Rplp2, Polr1b, Stap1, 4930522L14Rik, Fam98a, Mtfr2, Kif20b, Batf2, Tdp2, Add2, Fam168b, Prdx1, Pkdcc, Inpp5a, Cd164, Kcna3, Nlgn2, Trmt5, Azin2, Caprin1,
Fbxl2, Ccdc47, Hexb, Fbxw9, Map3k10, Ing2, Rsrc2, Ifi211, Traf2, Prpf31, Sms, Fzd4, Ctsc, Nsrp1, D17H6S53E, Cemip2, Slc3a2, Aamdc, Plekhj1, Krr1, Pus3, Tfb1m, Usp39, Plscr3, Snx16,
Yars2, Ube2s, Afap1, Niban1, Lrch1, Sbno2, Hmgcr, Ogfod1, Exosc10, Qtgal, Gabpa, Grk6, Rp9, Rae1, Zfp39, Large2, Abl2, Psma3, Mettl5, Csnk1g2, Sec14l2, Gan, Dbil5, Marveld1, Vash1,
Tspan33, Agps, Gm28051, Cd44, Lpxn, Ogdhl, Bcap29, Prps1, Rbm10, Ipo7, Brd2, Kif1c, Ckap2l, Pcmtd2, Mtfr1l, Psmf1, Tubb4b, Cutc, Cfdp1, Gna12, Max, Ccdc17, Irf2bp2, Zfp606, Haspin,
Asah1, Zfp568, Kctd21, Selenos, Nabp1, Gcat, Chst15, Foxo4, Lmnb1, Hps1, Ninl, Fundc2, Sgsm2, Acad9, Ring1, Papola, Cyba, Tmem221, Pip4p2, Scamp4, Lyrm9, Adipor2, Gpr132, Ube2d2a, Fes,
Rps2, Fnip2, Ctsl, Sdhaf4, Tmem106c, Zfp644, Arhgap12, Adat3, Pdgfa, Abhd12, 4833439L19Rik, Cox7a2l, Fbxo36, Tpgs2, Dnaja1, Zpbp2, Naa40, Camk2n2, Rnf19b, Cry1, Nrbf2, Fam221a, Pithd1, Cdc25a, Rint1,
Mettl25b, Rfc5, Amdhd1, Tbccd1, Snrpd2, 4930596D02Rik, Kifbp, Pde8a, Ska1, Ppig, Naga, Ankrd39, Emg1, Edc4, Helz2, Tra2a, Tst, Zfp706, Sack1h, Ivns1abp, Gm44503, Polr3k, Ciao2a, Rbfa, Ddx55,
Fbxo30, Styxl1, Akirin1, Nmnat1, Ptpdc1, Angpt1, Ttbk2, Hnrnpll, Plekha4, Tgm2, Ndufa2, Aamp, Tmem138, Aim2, Ago2, Dram2, Focad, Hspa4, Praf2, Top3a, Lysmd4, Tfam, Pomgnt1, Ccnb2, Selenoi,
Ccdc91, Csk, Pjvk, Ctps1, Nme3, Zfp457, Vps13b, Mycbp2, Gngt2, Mrpl55, Tmed9, Lgals9, Pde4b, Cox7a1, Nudt19, Zfp420, Mtmr3, Prkaa1, Uap1l1, Anapc2, Sf1, Mex3a, Qars1, Fam76a, Pkp2,
Psmg3, Il1b, Armcx5, Prkch, Piga, Pfdn1, Cbx1, Kif20a, Hnrnpul2, Tmem82, Luc7l, Carmil1, Zfp119a, Pbxip1, Tent5b, Cdk11b, Rassf4, B230307C23Rik, A730071L15Rik, Nfkbil1, Ccdc51, Aff4, Gja1, Riox1, Sh2b2,
Dgkd, Dph6, Atp10d, Mtrr, Ciapin1, Gpat4, Padi3, Mob3c, Chd1l, Fbxw5, Gm5464, Abcb8, Gusb, Carnmt1, Cd244a, Klhl17, Mus81, Psma4, Gorasp2, Lilrb4a, Cdk5r1, Kcnc3, Pars2, Zfp69, Peds1,
Shcbp1, Nop16, Zfp322a, Ifrd1, Sgk3, Kpnb1, Clcn2, Rnf114, Appl1, Slc5a6, Mrps10, Ppp1r35, Zfr, Hoxa1, Commd6, Rfx7, Pbld2, Abca6, Cltc, Fam193a, Hipk3, Uimc1, Zc3h4, Tmem97, Ptp4a3,
Rcc2, Commd5, Cic, Fdx2, Cdc5l, Xkr8, Trp53, Card19, Tcea1, Noct, Rps20, Tmx2, Ldah, Brwd1, Dlgap5, Pitpnb, Tnfaip3, Zfp746, Saal1, Uba52, Pym1, Slfn3, Slc38a9, Nit2, Use1,
Cdk2ap1, Nek8, Prdm4, Iars1, Srsf7, Tmem167b, Gsap, Dusp14, Pkd2, Tkt, Ccdc134, Pbdc1, Cenpu, Usp53, Tmem168, Fxr2, Gfi1b, Cep95, Plod3, Nfrkb, Igf1r, Bphl, Calm2, Pofut2, Ctss,
Lgals7, Pdxdc1, Surf4, Zbtb37, Ets1, Cul2, Tomm22, Bltp3b, Atad2, Gm20458, Rhobtb1, Spryd4, Gtf2h4, Tspear, Cox6c, Zgrf1, Cfap97d1, 2210016L21Rik, Sav1, Gapdh, Ctla2b, Ift27, Mrps21, Afg2a, Miga2,
Mydgf, Nutf2, Dars2, Aars2, Rnf13, Agpat5, Tsc1, Cntln, Atxn2, Commd3, Mob2, Sergef, Tgfbrap1, Ppip5k2, Ssr2, Immp2l, Atp6v0c, Pou6f1, Smim26, 1810010H24Rik, Ganc, Mttp, Kat6b, Lonrf3, Eif5a,
Mtmr2, Ighv1-58, Bzw2, Junb, Ino80b, Usp45, Tent2, Msmo1, Sun1, Apc, Galk1, Eml3, Dtwd2, Abr, Srf, Rpp25l, Drc8, Irf2, Fhip1b, 6820408C15Rik, Tmem131, Cwc22, Napepld, Tnfsf12, Cenpf,
Dnhd1, Arpp19, Zbtb24, Psma5, Zwilch, Lars2, Tex264, Setdb2, Tiprl, Sertad3, Ptdss2, Zfp704, Pip4k2c, Pfkl, Pmvk, Pnpo, Me2, Zfp36, Txnl4b, Rbm38, Reps1, Pheta2, Smpd3, Kdm8, Vcpkmt,
Tti1, Ppp1r10, Mau2, Dtnb, Aebp2, Dgkg, Plin2, Patl1, Eps15l1, Znhit1, H13, Egf, Exoc1, Poll, Csrnp2, Camta2, Zfp397, Btbd2, Tdrp, Srrm2, Bcl10, Arhgef10l, Tulp3, Ankrd28, Susd3,
Pdhx, Slc9a7, Casp6, Hycc2, Pde6d, Nup37, Chd9, Sec22c, Utp18, Gm527, Ccdc87, Wasf2, Arfrp1, Zc3h12d, Efna1, Brap, Ctu1, Cracr2b, Wdr70, Ap2b1, Pik3r5, Slirp, Zc3h8, Gimap9, Tpm3,
Mrpl4, Zfp128, Isca1, Susd1, Zfp768, Nab1, Mospd2, Ndufaf2, Dhx37, Mindy3, Grhpr, Micos13, Ptgir, Fam227b, Loxl3, Gle1, Jak2, Chaf1b, Coasy, Ndufb6, Chpf2, Tspan32, Phka2, F2r, Mrpl10,
Kif15, Mtpap, Tollip, Zmiz2, Mars1, Fem1c, Supt5, Rbck1, Hacd3, Nos2, Ttc4, Slc25a33, Faim, Ficd, Apex1, Zkscan17, Cbln3, Akap11, Sh3bgrl, Tm2d3, Anks1, Etv4, Fasn, Spr, D2hgdh,
D5Ertd579e, Rpain, Aqp9, Pafah2, Yipf3, Mob3b, Mefv, Acap1, Tusc1, Asns, Gart, Cnbd2, Ifitm2, Stt3a, Lrrc8b, Cdyl, Ckap5, Mt1, Zdhhc20, Dpp3, Ankzf1, Atp6v0b, Klhl18, Edrf1, Arl6ip6,
Polr1h, Pimreg, Mnat1, Bad, Decr2, Taf1d, Top1mt, Efnb1, Bard1, Slc7a11, Hsd17b8, Psmg1, Nup43, Slc43a2, Dus2, Pik3c2a, Actr3b, Sfswap, Lat2, Dmwd, Phf20, Smim8, Syt3, Lin54, Dynlt1,
Pklr, Rabepk, Rgl3, Pkmyt1, Rpp40, Nmt2, Deptor, Ppp3ca, Arhgap11a, Nbr1, Camsap1, Tyw3, Klf3, Tmem220, Chmp1a, Rpap2, Pdcl3, Taf1a, Ttc21b, H3c1, Ppp1r21, Nusap1, Necap2, Ints8, Gm10722,
Mtmr11, Cep19, Prcc, Tex13b, Med25, Ocrl, Shoc2, Spi1, Klf10, Large1, Adat2, Nsmce1, Txnrd3, Fcgr3, Prox2, Sc5d, Sv2a, Pwwp2a, Ppp1r13l, Tgfb1, Agap1, Zfp1004, Mrpl23, Trip10, Flvcr2,
Zmat5, Rps6ka2, Zfp263, Rbbp8, Got2, Uhrf1, Eif3j1, Gphr, Cyp46a1, Ankrd9, Dnal4, Fam193b, Rrp9, Rack1, Scaf8, B3galnt1, Vps16, Cd69, Polk, Ube2z, Zc3hav1l, Cetn3, Strip1, Tspan31, Batf,
Dact3, Prr14l, Polr3d, Pspc1, Scaf1, Hdac10, Slc22a14, Fam216a, Rbbp5, Tbc1d22b, H2ac12, Chp1, Ltbr, Fcgr2b, Trim7, Des, Itpripl1, Tnfrsf1a, Pcx, Acot2, Anapc13, Nrip1, Matcap1, Usf3, Ro60,
Ubiad1, Brd10, Dctn1, Slc25a16, Snapc5, Zbtb20, Zscan10, Ap1ar, Cbx8, Mios, Itgb1, Zranb2, Otulin, Fam8a1, Chordc1, Imp4, Reep4, Zkscan6, Nomo1, Scly, Treml4, Gon7, Eva1c, Mpnd, Cbx6,
Ntf5, Ptpa, Polr2g, Cstf2t, Ptrhd1, Il4ra, Zfp110, Cep120, Jagn1, Cog7, Cfap210, Cdkl2, Gm29094, Atp5pd, Homer1, Alyref, Pigm, Cdh24, Rbm17, Tmem101, Pygo2, Bcam, Ptpn4, Nudcd2, Gnpda2,
Ppt1, Tmem131l, Dbt, Qng1, Tnfrsf8, Rpf1, Slamf6, Ssbp1, Coa7, Rps9, Id1, Pex12, Kdm3b, Tsc2, Esf1, Sap30, Dis3l, Bbs5, Dlg1, Plekhm3, Ogg1, Cog5, Pop7, Rit1, Sri,
Proser1, Senp5, Gm28041, Polb, Alkbh1, Cblb, Arfgap3, Trim30a, Phrf1, Ms4a19, Zfp747l1, Rbm8a, Dpf2, 2510039O18Rik, Gfpt1, Abcd4, Mrpl33, Zbtb10, Malsu1, Gm11146, Exosc1, Tmem11, Chuk, Apool, Wdr18,
Hes6, Mapkapk5, Vwf, Tmem68, Rad54b, Apeh, Uhmk1, Fto, Lig1, Rictor, Cops7b, Keap1, Oaf, Ezh2, Rps7, Castor2, Psmd4, Synpo, Nprl2, Siglece, Larp1, Ankrd50, Zc3hc1, Znhit2, Ythdc1,
Depdc1b, Abhd4, Fxr1, Baiap2, Esco1, Etaa1, Raver1, Reep5, Slc35a3, Ufc1, Esyt1, Ubtd2, Cdkn2aip, Eif4enif1, Mtx1, Snrpa, Rangap1, Gemin4, Dpagt1, Tmem165, Tmem128, Rab4a, Cep85, Rnase10, Tmem238,
Tmed1, Flywch1, Atp5pb, Rpgrip1l, Glipr2, Prrc2c, Mrpl14, Carhsp1, Bnip3, Fmr1, Isy1, Mrps11, Tnrc6a, Eef2, Eaf2, Gbp5, Bcar1, Acbd4, Ncoa2, Naa38, Arid4b, Plk4, Slc39a6, Hsdl1, Nop2,
Tmem33, Tbxas1, Hmgb2, Suds3, Whamm, Impa2, Leng8, Acaa2, Eif3b, Calm1, Yy1, Naa10, Coq3, Skic8, Pabpc1, Cand1, Rnd1, Gdpgp1, Paqr3, Stxbp2, Cd37, Wdr55, Stoml1, Fbxo9, Mageh1,
Sap30bp, Cgas, Nek9, Lsm12, Cdkn3, Rpap3, Vmac, Def6, Atp1a2, Naa15, Ago1, Mettl23, Polr2a, Traf7, Arhgap22, Snx13, Lmo2, Rars2, Gamt, Gabarapl1, Utp3, Neurl4, Zkscan4, Emp1, Mettl13,
Cxcl10, H2bc7, Clec5a, Cmtr1, Rnls, Anapc4, Cited2, Tle3, Dctn6, Ndufc2, Zfp384, Gramd1b, Rab5if, Mrps15, Smo, Irgq, Cfb, Efcab9, B9d1, Mcl1, Memo1, Xbp1, Sapcd2, Prc1, Gm3625,
Wee1, Atp6v1d, Rpp30, Med24, Ly9, Plekhg2, Lysmd2, Napb, Zbtb8os, Napa, Usp22, Josd2, Adam3, Zfp36l2, Zfp24, Rab6a, Trp53rka, Igf2r, Ptges2, Crebzf, P4ha1, Acbd3, Asb7, Ccl4, Acot7,
Tmem71, Akap13, Pcgf2, Hsf2, Nudt2, Limd2, Psap, Bik, Ankrd26, Prpf38b, Mms19, Xiap, Rbm12, Tbc1d22a, Ptpro, Zbtb45, Tnfrsf12a, Aoah, Wbp2, Clec10a, Fam204a, Timm8b, Ppard, Avpi1, Idh3g,
Dnai1, Slc10a7, Topors, Cdc25c, Eef1d, Brf1, Unc50, Ammecr1, Mmp14, Anapc7, Rps4x, Ccdc9b, Ppp6r1, Top3b, Rad23b, Habp4, Smim10l1, Med29, Htra4, Atp2c1, Rab20, Dus4l, Uvssa, Mob4, Clic1,
Letm2, Ankrd17, Piwil4, Sfxn4, Supt7l, Rhbdd2, Tspan5, Zfp866, Rad54l, Zbtb9, Smap1, Asl, Fanca, Mthfr, Rogdi, Kif2a, Utp11, Gatad1, Ttc19, Rbm45, Metap2, Tmem39b, Sptbn4, Zfp141, Msh6,
Zfp369, Vdac1, Ubr1, Tax1bp1, Idh2, Dpcd, Usp46, Capn2, Bin2, Bloc1s3, Kdm1a, Rsl24d1, Rbm3, Chchd5, Gne, Eif2ak4, Tmem69, Foxn3, Fbxl3, Cyfip1, Sh3bp4, Pak1, Asf1a, Tmem219, Synj1,
Zfp579, Tnfaip8l1, Acp1, Aspscr1, Pias3, Tgfbr2, Spin1, Ncbp1, Gm37988, Pik3cd, Map3k2, Trub1, Ctdspl2, Hectd1, Dclre1a, Med9, Mettl22, Oacyl, Ifitm3, Asb3, Nipal3, Lamp2, Serinc4, Trappc6b, Sumf2,
Axdnd1, Snrnp25, Zfas1, Pik3ip1, Snrpd1, Zfp64, Prdx5, Zdhhc2, LTO1, Trnp1, Klf16, Smtn, Mrpl30, Tmem245, Pnp2, Fra10ac1, Fam20c, Gstt3, Timm10, Pdcd11, Ndufv1, Adap1, Arhgap6, Stard4, Khdrbs1,
Gab2, Bag6, Snx1, Cd300ld3, Tctn3, Atmin, Tm7sf2, Prmt5, Vcpip1, Emc1, Dut, Sptb, Cdkn2a, Zc3h6, Ado, Nhsl1, Stx16, Zc3h18, Zw10, Acat3, Stx8, Rgsl1, Rab11a, Nme2, Brme1,
Tor1b, Klra2, Vma12, Slc23a2, Bbip1, Trpm7, Slc38a5, Enoph1, Cks1b, Pdrg1, Ccnt2, Arl10, Dhcr24, Ajuba, Abhd17c, Bak1, Coq6, Fkbp1b, Ppp1r37, Adar, Mier2, Lrrc14, Jmjd1c, Rubcn, Tpcn2,
Ascc1, Mblac2, Taf9, A330017A19Rik, Traf3ip3, Pax6, Fig4, Impa1, Crybg2, Rfc1, Tmppe, Pfkfb1, Pcyox1l, Hnrnpd, Trim13, Ctsb, Tgif1, Arhgap9, Gosr1, Tceanc, Nom1, P2ry6, Rbm18, Sec61b, Sec24c,
Nle1, Tusc3, Ccnl2, Dhrs7, Ube3a, Ncoa7, Emc10, Ccdc28b, Gmeb1, Lrrc25, Ddhd2, Ttc28, Ndufb5, Klhl2, Ddit4, Cnksr3, Entrep3, Plk1, 4930544D05Rik, Cdca2, Tmem9b, Sem1, Rassf5, Bpnt2, Kcnq3,
Arl5b, Rps21, Borcs8, Dync2h1, Sh2d5, Stk36, Atp5if1, Eif4h, Pigg, Mark3, Pdpr, Gspt1, Casc3, Sec11a, Rhebl1, Mcat, Sel1l, Pnpt1, Stk4, Ppp1r2, Fbxo6, Anp32e, Trp53i13, Ostm1, Nedd1,
Tex261, Lekr1, Tsnax, Ppp1r7, Nemp2, Gm12258, Ap3s1, Clic4, Cep41, Tnf, Sec61g, Ftsj3, Nisch, Zbtb16, Lmln, Wdr37, Sae1, Tlcd5, C1qb, Lbr, Zmym4, Gnptg, Rock1, Galnt12, Nadk2,
Zfp281, Lgmn, Tssk6, Hypk, Thbs1, Cdc14b, Tmem203, Nagk, Isg20, Gtf2h2, Slc25a10, Top2b, Ythdc2, Cox14, Gm14548, Emc3, Gnl3, Pard6a, Sco2, Ss18, Trim25, Mpp7, Ccr1, Tspyl3, Vamp8,
Supt4a, Wdr36, Coro1a, Stx1a, Ephx1, Taf4, Cdk10, Scd2, Steap3, Akap9, Slc25a43, Dipk2a, Rassf3, Spg21, Gbp6, Polr2m, Ssr1, Ampd2, Sp100, Fyb1, C2cd2, Fbxo34, Atp6v1g2, Bckdha, Btg1,
Atp2a3, Lrrc56, Cd83, Dmpk, Rbm19, Adora2b, Cdc26, Ankrd13d, Pvr, Mcm3ap, Kcna7, Stat6, Abhd16a, Fabp5, Kdm5d, Nqo2, Cracd, Lzic, Smim11, Map3k11, Nsf, Usp30, Smc3, Acad11, Bloc1s2,
Sort1, Nhej1, Sh3kbp1, Jag1, Cnnm4, Gba2, Adnp, Dyrk4, Ankrd27, Plaur, Ubxn8, Rpl8, Fam221b, Gm10720, Atp10a, Zfp950, Dna2, Chmp2a, Rps24, Cln5, Hlx, Ddx59, Sec16b, Drc10, Neurl2,
Zc3h12c, Saxo6, Ptpn9, Gpr155, Gm5447, Galnt1, Cept1, Bet1, Ift25, Ube2i, Phf11a, Tada2a, Septin9, Abi2, Anxa6, Kcnj2, Itm2c, Castor1, Gclm, Rasl2-9, Cep192, Galk2, Imp3, Apbb3, Slc35c1,
Ceacam1, Hmgn1, Tmsb10, Rps19, Dyrk1a, Zfp35, Rdx, Itch, Zbtb12, Smarca4, Prkdc, Gls, Slc38a7, Agfg2, Snx25, Golga7, Phlda3, Purg, Ndfip1, Timm17a, Ppp5c, Sbf2, Emc2, Dlec1, Pla2g4a,
Rnft2, Stk10, Hax1, Specc1, Nme1, Tmem43, Brwd3, Cenpn, Tbrg4, Rheb, Zfp7, Itgb2, Swi5, Tsku, Usf2, Cep83, Cdc16, Akap1, Api5, Casp12, Zfp526, Ppp4c, Gkap1, Npc2, Prpf40a,
Rplp0, Sp2, Gna11, Srsf5, Spdya, Egr1, Cdk9, Cwc27, Ctnna1, Usp34, Vps28, Trim34a, Erich1, H2az1, Add1, Adnp2, Bcorl1, Tgfbr1, Mccc2, Pfdn2, Ecpas, Tmem143, Mrps26, Lyrm2, Commd1b,
Bop1, Gigyf2, Rab33b, Pyurf, Ogfod2, Tprn, Mef2c, Dgkq, Echdc1, Prkab1, Med7, Slc16a1, Hspbp1, Thbd, Trim68, Rft1, Mtco2, B4galt6, Mterf3, Dhrs1, Ppif, Gnptab, Pnpla3, Glyr1, Ndufaf5,
Elavl1, Polm, Cep135, Sfxn2, Foxo3, Maml3, Phf20l1, Tab3, Zfp652, Pank1, Srbd1, Daxx, Rbm25, Gm15446, Brd7, Tpx2, Lztfl1, Clcn6, Cox11, Lzts3, St6galnac4, Sash3, Dnase1l1, Yaf2, Commd1,
N4bp3, B3gnt8, Lztr1, Tsen54, Spata1, Stk16, Kifc2, Pex6, Snx32, Faf1, Abcf2, Tmbim1, Atp5mf, Plaat3, B230217C12Rik, Jun, Chn2, Dnajc19, Prkca, Pex3, Rtf2, Tmem243, Yme1l1, Zkscan8, Kynu,
Izumo4, Slc16a3, Atn1, Rexo4, Hspa5, Stx6, Atp5mg, Arhgef19, Zcchc8, Tmem209, Olfm1, Mtdh, Mrpl24, Adck1, Pyroxd1, Sbds, Nlk, B4galt7, Upp2, Ptov1, Sgsh, Cdk13, Parp3, Zdhhc24, Lrrc20,
P2ry14, Farsb, Prxl2a, Gpr84, Mak16, Ncf2, Nip7, Mtif3, Tmem201, Ndufs7, Cct7, Fndc3a, Slc28a2, Clpb, Lipt2, Gpr157, Rasal3, Taf5l, Daam1, Wdtc1, Selenof, Polr1f, Mgl2, Fibp, Hcst,
Zfp189, Ube2d3, Zfp759, Atp11a, Cmss1, Zfp800, Chm, Mpdu1, Kars1, Ift52, Ube2r2, Cep164, Cers1, Fbxw2, Dnaaf1, Maskbp3, Mtln, Slc30a7, Eri2, Ercc1, Serhl, Pdcd10, Myo1f, Gm14443, Atp13a3,
Trim35, Sephs2, Nek2, Jup, 4931422A03Rik, Zfp398, Zkscan1, Pbx2, Trim23, Canx, Atp2b1, Mst1, Calcoco1, Bfar, Trpt1, Cstf1, Ttc39b, Elf1, Ormdl1, Eif2b2, Gorab, Snrnp35, Pkn3, Zdhhc13, Wdr12,
Kidins220, Hace1, Inpp5f, Lcp1, Msl1, H2ac13, Pigb, Iglj2, Ypel5, Plxnd1, H6pd, Nup153, Rundc1, Paqr7, Atp7a, Slc2a6, Cers5, Tmem242, Gm20390, Maea, Stom, Adamts3, Cyb5rl, Rlim, Shkbp1,
Cr1l, Ubr5, Mtrf1l, Gm17324, Cse1l, Mxi1, Degs1, Csnk1e, Nvl, Axin1, Neil2, Acap3, Fos, Gaa, Narf, Bhlhe41, Ddx51, Mphosph6, Cpsf1, H2az2, Zfp953, Mob1b, Ube2q1, Vav3, Lsm3,
Ubxn2b, Zfp629, Elp4, Kbtbd3, Psmd7, Nup50, Mrps34, Crtc2, Ctps2, Emp3, Ankle2, Galr3, Oma1, AU040320, Zfp563, Hagh, Bcl2a1c, Nfu1, Zfp628, Cdc42bpa, Rab37, Foxm1, Fbxl19, Dnai7, Esyt2,
Abhd6, Zfp407, Meis2, Adgb, Ruvbl2, Myo10, Gse1, Fnbp4, Ncdn, Sec23ip, Ndufa9, Cope, Tlx2, Rsrp1, Dtx3l, Elf3, Elof1, Nopchap1, Tmed10, Tmem229b, Tnfrsf23, Isca2, Fhdc1, Zeb1, Shfl,
Cib1, Vsig10, Zfp236, Rpl19, Ksr1, Bcl2l12, Efr3a, Hmg20a, Crebl2, Sub1, Senp2, Arap1, Ube2g1, Cdca5, Ahcyl2, Ehhadh, Gm20422, Mettl17, Pecr, Slfn8, Ppcs, Zfp329, Siae, 3830403N18Rik, Zer1,
Zfp143, Dock8, Abi3, Tbpl1, Ptpn12, Scp2, Zfp46, Cpt1a, Repin1, Gipc1, Sh2d3c, Telo2, Pde7a, Cd19, Npm1, Trim56, Arfip1, Entpd7, Clcn4, Gls2, Zfp619, Tspan6, Gnpda1, Tmem170b, Foxp1,
Bbof1, Mtg2, Uck1, Slc29a3, Aco2, Dtx4, Trim36, Prelid2, Slc16a6, Dbnl, Trps1, Rcan1, Abhd17a, Pltp, Ampd3, Bud31, Slain2, H1f8, Oxld1, Clptm1, Lsr, Actrt3, Polr1c, Gm43552, Zfp607b,
Tmed4, Pum1, Dennd5a, Dnajb6, Stk26, Mllt11, Socs3, Dcbld2, Insig1, Naa50, Pinx1, Cfap184, Dph1, Msh3, Jak3, Crkl, A130057D12Rik, Spring1, Map2k3, Prkag1, Poglut2, Cdip1, Icam1, Zdhhc9, Rapgef3,
Dok3, Rad51ap1, Sfr1, Zfpm1, Wdr93, Acbd6, Tmem115, Smim14, Lifr, Anapc1, Bcar3, Gm26920, Psmd10, Nab2, Cotl1, Nol11, Ngrn, Zfp451, Ints6, Ranbp2, Mta3, Uqcrq, Trim32, Raly, Enthd1,
Dele1, Eloc, Mbtps1, Taz, Zswim4, Ctbs, Plp2, Cluh, Tmem14c, Rsad2, Milr1, Nasp, Tmem126a, Gdap2, 4930503L19Rik, Spata17, Dmtf1, Zfp942, Efl1, Thap7, Garin5a, Pmp22, Abt1, Uchl5, Twsg1,
C2cd2l, Pnp, Arfgef2, Reps2, Orc5, Vta1, Itgb1bp2, Dnajc4, Slc27a4, Nup58, Rad9a, Mboat7, Stx4a, Polr2b, Dcxr, Ppp2r5c, Rusf1, 3110070M22Rik, Elmo2, Diablo, Fancc, Tprkb, Tasp1, Spart, Egr2,
Ddx46, Engase, Frmd8, Heatr3, Adprs, Nckipsd, Mbtd1, Itpr2, Eri3, Pradc1
